Relations of Homo sapiens GLDN in MSigDB transcription factor motif sets, through Pathway Commons

GLDN has its expression controlled by POU2F1; TAL1; TCF3; TCF4.